Relations of Homo sapiens TRIM54 in MSigDB transcription factor motif sets, through Pathway Commons

TRIM54 has its expression controlled by AR; FOXA1; JUN; NR3C1; REPIN1; TEAD1.